Organism: Caenorhabditis elegans
Source: Gene Ontology annotations
Aspect: cellular component
Evidence codes: EXP inferred from experiment; IBA biological aspect of ancestor; IDA direct assay; IEA electronic annotation; NAS non-traceable author statement

Genes annotated directly (18):
- scm-1 (Secretory carrier-associated membrane protein): is active in, IBA
- sdpn-1 (SH3 domain-containing protein): located in, IDA PMID:22869721
- maa-1 (ACB domain-containing protein): located in, IDA PMID:16870706
- tsp-14 (Tetraspanin-14): located in, EXP PMID:31988138; NAS PMID:35089916; IEA
- cnt-1 (ANK_REP_REGION domain-containing protein;Arf-GAP with coiled-coil, ANK repeat and PH domain-containing protein 2;Truncated cnt-1): located in, IDA PMID:22869721; IEA
- rap-2 (small monomeric GTPase): located in, IEA
- tat-1 (Phospholipid-transporting ATPase tat-1): located in, EXP PMID:21170358; IEA
- rab-35 (Ras-related protein Rab-35): located in, IDA PMID:22869721
- rab-8 (Ras-related protein Rab-8A): located in, IDA PMID:22869721
- nhx-5 (Sodium/hydrogen exchanger): located in, IEA
- rab-10 (Ras-related protein Rab-10): located in, IDA PMID:22869721
- arf-6 (ADP-ribosylation factor 6): located in, IDA PMID:22869721
- chat-1 (CDC50 family protein chat-1): located in, EXP PMID:21170358; IEA
- rfip-1 (FIP-RBD domain-containing protein): is active in, IBA | located in, IEA
- rab-11.1 (Ras-related protein rab-11.1): located in, EXP PMID:18385514; EXP PMID:18472420; EXP PMID:18765566; EXP PMID:22634595; 2 more
- tsp-12 (Tetraspanin-12): located in, EXP PMID:31988138; IEA
- ehbp-1 (EH domain-binding protein 1): located in, IDA PMID:20573983
- rme-1 (Dynamin-type G domain-containing protein): is active in, IBA | located in, IDA PMID:22869721

GO term: recycling endosome membrane
The lipid bilayer surrounding a recycling endosome.
Identifier: GO:0055038
Parent terms: is a endosome membrane; part of recycling endosome
